Organism: Homo sapiens
Source: Harmonizome dataset DisGeNET Gene-Disease Associations
Set type: disease
Association: gene-disease associations curated from genetic association studies
Measurement: genetic association by data aggregation from genome-wide association and other genetic association studies

Genes (51):
ACE, AGER, AGT, AGTR1, AKR1B1, AOC3, ARSA, C4A, CABIN1, CCR5, CD177, CHGA, CMA1, COMT, CYP11B2, DDAH2, DRD1, DRD2, DRD4, EPO, GFPT2, GH1, GSTP1, HAMP, HFE,
HLA-B, HNF1B, HP, IGF1, IL19, KLK1, LCN2, MRGPRF, MT2A, NBN, NGF, NOS3, NPHS2, NPS, PARP1, PON1, PTH, RBFOX2, REN, RETN, SERPINE1, SOD2, TLR4, TNFRSF11B, UCP1,
VEGFA

Gene set: Chronic Kidney Insufficiency
Link: https://www.disgenet.org/browser/0/1/0/C0403447
